Disease: hypophosphatemic nephrolithiasis/osteoporosis 1
Species: Danio rerio
Database: Alliance of Genome Resources disease annotations
Description: A hypophosphatemic nephrolithiasis/osteoporosis that has material basis in heterozygous mutation in the SLC34A1 gene on chromosome 5q35.
Identifier: DOID:0080077
Synonyms: NPHLOP1
Parent terms: is a autosomal dominant disease; is a hypophosphatemic nephrolithiasis/osteoporosis
Evidence codes: IEA electronic annotation

Associated genes (2):
- slc34a1a (solute carrier family 34 member 1a): implicated via orthology, IEA based on SLC34A1 (Hsa)
- slc34a1b (solute carrier family 34 member 1b): implicated via orthology, IEA based on SLC34A1 (Hsa)
